Organism: Candida albicans SC5314
Source: Gene Ontology annotations
Aspect: molecular function
Evidence codes: IEA electronic annotation

Genes annotated directly (1):
- PTH1 (putative phosphatidate cytidylyltransferase): enables, IEA

GO term: cardiolipin binding
Binding to cardiolipin.
Identifier: GO:1901612
Parent terms: is a phosphatidylglycerol binding
